Disease: retinitis pigmentosa 84
Species: Caenorhabditis elegans
Database: Alliance of Genome Resources disease annotations
Description: A retinitis pigmentosa characterized by onset of night blindness between ages 3 and 4 years and complete blindness as early as age 7 that has material basis in homozygous or compound heterozygous mutation in the DHX38 gene on chromosome 16q22.2.
Identifier: DOID:0112141
Synonyms: DHX38-RELATED CONDITION; RP84
Parent terms: is a autosomal recessive disease; is a retinitis pigmentosa
Evidence codes: IEA electronic annotation

Associated genes (1):
- mog-1 (putative pre-mRNA-splicing factor ATP-dependent RNA helicase mog-1): implicated via orthology, IEA based on DHX38 (Hsa)
